Organism: Pseudomonas aeruginosa PAO1
Source: Gene Ontology annotations
Aspect: biological process
Evidence codes: IBA biological aspect of ancestor

Genes annotated directly (2):
- nhaP (Na+/H+ antiporter NhaP): involved in, IBA
- PA3660 (sodium/hydrogen antiporter): involved in, IBA

GO term: regulation of intracellular pH
Any process that modulates the internal pH of a cell, corresponding to a change in hydrogen ion concentration.
Identifier: GO:0051453
Synonyms: cell pH regulation; cellular hydrogen ion homeostasis; cellular pH regulation; pH regulation in cell; proton homeostasis; regulation of cell pH
Parent terms: is a regulation of pH; is a intracellular monoatomic cation homeostasis; is a regulation of biological quality
